regulation of action potential firing threshold
Mus musculus, Gene Ontology annotations

Any process that regulates the potential at which an axon potential is triggered.

Identifier: GO:0099611
Parent terms: is a regulation of action potential
Aspect: biological process
Evidence codes: IGI genetic interaction; ISO sequence orthology

Genes annotated directly (3):
- Kcnq2 (potassium voltage-gated channel, subfamily Q, member 2): acts upstream of or within, IGI with Kcnq2 PMID:23716673
- Kcnq3 (potassium voltage-gated channel, subfamily Q, member 3): acts upstream of or within, IGI with Kcnq3 PMID:23716673
- Mecp2 (methyl CpG binding protein 2): involved in, ISO
